Organism: Homo sapiens
Source: CellMarker 2.0
Tissue: Breast
Condition: normal

Marker genes (18):
- ALCAM (activated leukocyte cell adhesion molecule): reported as CD166; experiment (PMID 26564780)
- CDH1 (cadherin 1): experiment (PMID 33941680)
- CDH1/E-cadherin: experiment (PMID 30795783)
- CKAP4 (cytoskeleton associated protein 4): experiment (PMID 29187227)
- Cytokeratin: experiment (PMID 9645442)
- Cytokeratin-18: experiment (PMID 25572907)
- cytokeratins: experiment (PMID 33941680)
- desmoplakins: experiment (PMID 33941680)
- E-cadherin: experiment (PMID 19022565, 19375841, 22761812, 30795783, 35172149)
- EPCAM (epithelial cell adhesion molecule): experiment (PMID 33941680)
- ETFA (electron transfer flavoprotein subunit alpha): reported as EMA; experiment (PMID 9645442)
- KIT (KIT proto-oncogene, receptor tyrosine kinase): reported as CD117; experiment (PMID 26564780)
- KRT14 (keratin 14): reported as CK14; experiment (PMID 31101720)
- MCAM (melanoma cell adhesion molecule): experiment (PMID 35172149)
- PIP (prolactin induced protein): reported as GCDFP15; experiment (PMID 9645442)
- S100A9 (S100 calcium binding protein A9): experiment (PMID 33941680)
- SMN1 (survival of motor neuron 1, telomeric): reported as SMA; experiment (PMID 29187227)
- TJP1 (tight junction protein 1): reported as ZO-1; experiment (PMID 30795783)

Cell type: Epithelial cell, Breast
Cell Ontology: CL:0000066
Papers: Mammary foam cells. Characterization by immunohistochemistry and in situ hybridization. Virchows Archiv : an international journal of pathology 1998 (PMID 9645442) | Overexpression of ErbB2 induces invasion of MCF10A human breast epithelial cells via MMP-9. Cancer letters 2008 (PMID 19022565) | Sustained co-cultivation with human placenta-derived MSCs enhances ALK5/Smad3 signaling in human breast epithelial cells, leading to EMT and differentiation. Differentiation; research in biological diversity 2009 (PMID 19375841) | Antagonism of miR-21 reverses epithelial-mesenchymal transition and cancer stem cell phenotype through AKT/ERK1/2 inactivation by targeting PTEN. PloS one 2012 (PMID 22761812) | Origins of the breast milk-derived cells; an endeavor to find the cell sources. Cell biology international 2015 (PMID 25572907) | Propagation of oestrogen receptor-positive and oestrogen-responsive normal human breast cells in culture. Nature communications 2015 (PMID 26564780) | Obesity reversibly depletes the basal cell population and enhances mammary epithelial cell estrogen receptor alpha expression and progenitor activity. Breast cancer research : BCR 2017 (PMID 29187227) | LincK contributes to breast tumorigenesis by promoting proliferation and epithelial-to-mesenchymal transition. Journal of hematology & oncology 2019 (PMID 30795783)
